Human adenovirus 5
Homo sapiens, Harmonizome dataset Virus MINT Protein-Virus Interactions

Set type: virus
Association: protein-virus associations from curated protein interaction studies
Measurement: association by literature curation

Genes (34):
RB1, RACK1, RBL2, TRRAP, CTBP1, KAT2B, ATRIP, TAF1, PSMC3, RARB, PSMC6, RBL1, DYRK1B, PML, ATR, DAXX, KAT2A, MED28, TOPBP1, PSMC5, TBP, MDM4, STAT1, CCNA1, GZMH,
EP300, CREBBP, SET, GZMB, RPA2, POU5F1, ZMYND11, NPM1, RAN
